# ethmoid sinusitis

Organism: Mus musculus
Source: Alliance of Genome Resources disease annotations
Evidence codes: IEA electronic annotation

A sinusitis which involves infection of ethmoid sinuses that causes pain or pressure behind and between the eyes, tearing, and headache over the forehead.

Associated genes (2):
- Ccl12 (C-C motif chemokine ligand 12): marker via orthology, IEA based on CCL7 (Hsa)
- Ccl7 (C-C motif chemokine ligand 7): marker via orthology, IEA based on CCL7 (Hsa)

Identifier: DOID:9507
Synonyms: ethmoidal sinusitides; ethmoidal sinusitis; ethmoiditis; ethmoid sinusitides
Parent terms: is a sinusitis
